Organism: Caenorhabditis elegans
Source: WormEnrichr library Phenotypes WormBase 2018
Set type: genes associated with a phenotype

Genes (94):
asd-2, ast-1, B0041.5, B0041.8, bam-2, C08E8.7, C09D4.1, C17F3.1, C48E7.7, capg-1, casy-1, cdh-4, ceh-13, ceh-99, ckr-1, cnd-1, cpn-1, cua-1, delm-2, dig-1, eak-6, eif-3.H, enu-3.1, epg-8, F26B1.8,
F34H10.1, F47B3.1, F47B3.6, F47G4.14, F54D8.6, fbxb-93, H28G03.5, ham-3, hmg-3, hmr-1, hse-5, hst-2, K08C9.7, K12H6.2, lem-3, let-355, let-526, lin-59, lpd-3, mdt-18, mdt-21, mec-1, nas-5, nmy-2, pqn-20,
pry-1, pst-1, rac-2, rac-3, rig-6, rnp-6, rpl-17, rpom-1, sax-7, sdn-1, smd-1, spon-1, sur-2, syd-9, T08B2.12, T15D6.9, T24D1.3, tbx-9, ten-1, trpp-8, unc-116, unc-34, unc-40, unc-42, unc-50,
unc-54, unc-70, unc-71, unc-73, unc-95, W03D8.8, wwp-1, Y105E8B.10, Y105E8B.9, Y106G6A.4, Y106G6H.8, Y34D9A.3, Y48G1C.8, Y55D5A.1, Y56A3A.2, ZC262.7, ZC581.9, zfr-1, ZK973.8

Gene list: axon fasciculation variant WBPhenotype:0000632
